ERBB2-EGFR signaling pathway
Mus musculus, Gene Ontology annotations

The series of molecular signals initiated by binding of a ligand to an epidermal growth factor receptor (EGFR/ERBB1) on the surface of a cell, followed by transmission of the signal by a heterodimeric complex of ERBB2 and EGFR. ERBB2, which does not bind any known ligand, is activated through formation of a heterodimer with another ligand-activated ERBB family member such as EGFR.

Identifier: GO:0038134
Synonyms: EGFR-HER2 signaling pathway; ERBB2-EGFR signalling pathway
Parent terms: is a epidermal growth factor receptor signaling pathway; is a ERBB2 signaling pathway
Aspect: biological process
Evidence codes: IDA direct assay; IEA electronic annotation; IGI genetic interaction; IMP mutant phenotype; ISO sequence orthology

Genes annotated directly (8):
- Areg (amphiregulin): involved in, IEA; ISO PMID:8702723
- Ereg (epiregulin): involved in, IEA; ISO PMID:9556621
- Tgfa (transforming growth factor alpha): involved in, IEA; ISO PMID:8702723
- Hbegf (heparin-binding EGF-like growth factor): involved in, IMP PMID:21946538
- Egfr (epidermal growth factor receptor): involved in, IMP PMID:18701712; IDA PMID:21897861; IDA PMID:21946538; IDA PMID:8702723; 3 more
- Btc (betacellulin, epidermal growth factor family member): involved in, IDA PMID:21897861
- Erbb2 (erb-b2 receptor tyrosine kinase 2): involved in, IGI with Egfr PMID:16357442; IDA PMID:18701712; IDA PMID:21897861; IDA PMID:8702723; 2 more
- Egf (epidermal growth factor): involved in, IDA PMID:22822073; IEA; ISO PMID:11336639
